Organism: Homo sapiens
Source: ChEA3 tissue library, retina
Content: genes co-expressed with the factor in samples of this tissue

Co-expressed genes (300):
ETF1, TRPS1, DOLPP1, RNF149, CHAC1, PIK3C2A, SEL1L, MAJIN, RBP7, MSX1, ZDHHC3, PSG2, IL5, UBQLN1, CD2AP, NFATC2, PSMD11, OSBP, SLC7A1, MAFA, MCAM, SP5, ARHGEF2, LARP1, ADM,
ARF1, FGF21, ATF3, HECA, ZNF213, PTP4A2, NET1, YTHDF3, PDXDC1, SESN2, HSPH1, SRXN1, CEBPG, STAU1, AC079781.5, TPST1, PKNOX2, NAA30, YBX2, GCH1, DUX4L19, MAP3K9, MIEF1, EPRS1, TPM3,
RAPGEF1, UBE3C, KCNK13, CEBPA, DRD5P1, ERO1B, MKX, RP11-244K5.6, LITAF, ADM2, RP3-336K20__B.2, SLC31A1, SPCS3, ASNS, CTH, COG5, YTHDF2, KRTAP5-1, CERT1, MLEC, GNA13, DUX4L18, LARS1, PIK3CB, ELOVL5,
OCRL, ARFGEF3, HDLBP, ISM2, UFM1, SEMA4D, IFRD1, DUX4L26, PICALM, SEC16A, GTSF1L, BEND3, RP11-138A23.1, ZBTB2, LASP1, DCAF10, PDCL2P2, RALA, CHRD, CSNK2A1, NOP9, KLHDC7B, RB1, CDR2L, MAP3K10,
CYP51A1, ANKRD40, DENR, SAMD4A, HLA-A, TBXT, ISCA1P4, SIRPA, DOCK6, SEC24A, DERL3, DUX4L16, STK40, PSME4, CD55, GFOD1, GARS1, TRIP12, DAZAP1, RPF2, RUBCN, SEC61A1, TMEM131, NRDC, BMP8A,
TMED5, SIX2, OVOL2, IARS1, GATAD2A, PCDH1, RHOXF1P1, MRAS, SPTY2D1, P2RY2, PRR18, CNOT6LP1, SLC67A2, OR2AO1P, OSGIN2, RAB5B, DNAJA2, CUL4A, PSAT1, FLNC, PGAM5P1, CALU, USO1, BICD2, SLC39A14,
CRLF1, CCDC117, PSMD5, NOMO3, MAP3K2, ZNF280B, RXFP3, PGBP, CUL5, AC255361.1, SHQ1, PLAGL2, IFNLR1, REXO1, IFNA20P, CNN1, CCSER2, NFKBIB, CTBP2P6, TMEM248, HTR7, MSMO1, ISCU, RNF114, IQGAP1,
XPO7, C1QL4, ILRUN, OOSP1, GFPT1, OSBPL8, RNF10, HSP90B1, KIF5B, SLC39A8, RP11-566K19.9, RARRES2P9, GATA5, RP11-1292F20.1, WIPI1, PTBP3, NIPA2, P4HB, MCOLN1, RP11-564D11.3, GALR2, HLA-B, RP11-349F21.1, BRD4, NOMO1,
TMED7-TICAM2, FBXO33, RP11-216F5.1, RP11-797H7.6, GRPEL2, EIF5, UBE2O, MAPRE1, LYSMD3, ALS2, VAMP3, CRACDL, ERC1, ACBD3, MTHFD2, PPP6R1, MFHAS1, KRT18P41, ANKRD30BL, RASSF3, PDSS2, SC5D, TMED7, HSPA9, LARP4B,
LMO4, ARAP2, SERTAD2, USP14, CHMP4C, TRAPPC14, MRGPRD, SAMD4B, SYPL2, WIZ, PKN1, CCNK, HUWE1, CREBBP, VARS1, PALLD, YOD1, RIMOC1, FOSL2, SERP1, NUS1, BHLHA9, PPIL1, UBE4A, SDE2,
TNFRSF18, CDC42BPG, PCK2, TMEM39A, RP11-717A5.1, GCC1, INHBE, IGF2BP2, EIF3A, RAB14, MRGPRX2, PDIA6, RP11-350E12.5, PHOSPHO1, RP11-1281K21.9, RRAGC, BHLHA15, PREB, ACLY, DLEC1P1, RP11-278I4.1, LRRC59, HSPB8, ATP1B3, RHOQ,
PROSER1, YPEL5, BIK, FAM90A27P, UBFD1, TLR9, UBE2D3, BCORL1, FLII, VPS26C, CSNK1A1, PCTP, RP11-400G3.5, MED26, MLX, G3BP2, HBEGF, EIF2S1, UBQLN4P1, RP11-544M22.13, CLDN6, CLTC, SVIP, SNAP29, FAM91A1

Transcription factor: BARX1 (BARX homeobox 1)
